# sphingomyelin phosphodiesterase D activity

Organism: Xenopus laevis
Source: Gene Ontology annotations
Aspect: molecular function
Evidence codes: IEA electronic annotation

Catalysis of the reaction: H2O + sphingomyelin = ceramide 1-phosphate + choline + H+.

Genes annotated directly (1):
- smpd4.L (sphingomyelin phosphodiesterase 4 L homeolog): enables, IEA

Identifier: GO:0050290
Parent terms: is a sphingomyelin phosphodiesterase activity
